Organism: Homo sapiens
Source: Harmonizome dataset HPO Gene-Disease Associations
Set type: phenotype
Association: gene-phenotype associations by mapping disease genes to disease phenotypes
Measurement: association by data aggregation

Genes (11):
- B3GLCT (beta 3-glucosyltransferase)
- FREM1 (FRAS1 related extracellular matrix 1)
- IL10RB (interleukin 10 receptor subunit beta)
- KIF7 (kinesin family member 7)
- KMT2D (lysine methyltransferase 2D)
- MKKS (MKKS centrosomal shuttling protein)
- MNX1 (motor neuron and pancreas homeobox 1)
- RECQL4 (RecQ like helicase 4)
- SALL1 (spalt like transcription factor 1)
- SALL4 (spalt like transcription factor 4)
- UBR1 (ubiquitin protein ligase E3 component n-recognin 1)

Gene set: intestinal fistula
An abnormal connection between the gut and another hollow organ, such as the bladder, urethra, vagina, or other regions of the gastrointestinal tract. (Human Phenotype Ontology, HP_0100819)
Link: http://compbio.charite.de/hpoweb/showterm?id=HP:0100819
